Organism: Homo sapiens
Source: Harmonizome dataset GO Biological Process Annotations 2015
Set type: biological process

Genes (44):
- GPX2 (glutathione peroxidase 2)
- ADRB1 (adrenoceptor beta 1)
- IL1B (interleukin 1 beta)
- HFE (homeostatic iron regulator)
- RHAG (Rh associated glycoprotein)
- GPX1 (glutathione peroxidase 1)
- DRD2 (dopamine receptor D2)
- NDN (necdin, MAGE family member)
- NR1D1 (nuclear receptor subfamily 1 group D member 1)
- ADRB2 (adrenoceptor beta 2)
- TNFRSF11A (TNF receptor superfamily member 11a)
- SLC11A2 (solute carrier family 11 member 2)
- CIDEA (cell death inducing DFFA like effector a)
- IL1A (interleukin 1 alpha)
- PTGER3 (prostaglandin E receptor 3)
- ADRB3 (adrenoceptor beta 3)
- PPARGC1A (PPARG coactivator 1 alpha)
- AMPD3 (adenosine monophosphate deaminase 3)
- HTR2A (5-hydroxytryptamine receptor 2A)
- MRAP2 (melanocortin 2 receptor accessory protein 2)
- ACADVL (acyl-CoA dehydrogenase very long chain)
- SLC40A1 (solute carrier family 40 member 1)
- SLC11A1 (solute carrier family 11 member 1)
- FTO (FTO alpha-ketoglutarate dependent dioxygenase)
- ACADL (acyl-CoA dehydrogenase long chain)
- MC3R (melanocortin 3 receptor)
- ARRDC3 (arrestin domain containing 3)
- FOXO1 (forkhead box O1)
- MEX3C (mex-3 RNA binding family member C)
- BTBD9 (BTB domain containing 9)
- DRD1 (dopamine receptor D1)
- IL1RN (interleukin 1 receptor antagonist)
- NOX3 (NADPH oxidase 3)
- DBH (dopamine beta-hydroxylase)
- EDN2 (endothelin 2)
- PRCP (prolylcarboxypeptidase)
- STAT3 (signal transducer and activator of transcription 3)
- TNS2 (tensin 2)
- CRTC3 (CREB regulated transcription coactivator 3)
- PPP1R13L (protein phosphatase 1 regulatory subunit 13 like)
- OMA1 (OMA1 zinc metallopeptidase)
- HYAL2 (hyaluronidase 2)
- ADORA1 (adenosine A1 receptor)
- AMPD2 (adenosine monophosphate deaminase 2)

Gene set: multicellular organismal homeostasis
Any process involved in the maintenance of an internal steady state at the level of the multicellular organism. (Gene Ontology, GO_0048871)
Link: http://amigo.geneontology.org/amigo/term/GO:0048871
